# TGIF2LY (TGFB induced factor homeobox 2 like Y-linked)

Organism: Homo sapiens
Source: ChEA3 tissue library, lung
Content: genes co-expressed with the factor in samples of this tissue

Co-expressed genes (300):
BRK1P2, KRTAP19-11P, RPS28P1, USP9YP35, RP11-346K17.3, RPL37P21, RP11-332E19.1, CRYGGP, NDUFB2P1, RP13-577H12.3, RP11-421N10.1, ZNF736P8Y, RP11-528A4.3, AC083760.1, RP11-285A15.1, RPL30P9, RP5-1033K19.2, MTCO1P43, RP11-218E15.1, CASP1P1, RP11-58H15.3, OR4A44P, RP11-321E2.7, DPRXP7, RP11-511B23.4,
RP11-485B17.10, KRTAP19-8, RP11-136I13.2, MTATP6P14, CIAO2AP1, TOMM22P5, TCEA1P1, OR8S21P, RP11-684B20.1, AC132479.4, OR10Q2P, RP4-800G7.3, POLR3KP1, FAM90A16, OR8H3, RP11-707M1.7, PRR32, OR5AN1, MTND2P7, TAAR4P, CCNG2P1, H1-8, SFPQP1, DEFB121, DPPA5P2,
OR5D3, RP5-1108M17.5, CTC-451A6.5, TBC1D3P4, RP3-425C14.7, SSX9P, OR5AC2, RP1-92C4.1, RP3-508D13.1, CDRT15P10, KRTAP10-11, UBE2WP1, PCMTD1P1, RBMY1A3P, RP11-281O15.2, RANP7, RFPL4AP7, NIPA2P5, CEACAMP4, RP11-15D14.1, MTND4P3, OR5D18, CTD-2183H9.7, RAF1P1, AC009237.5,
CCNJP1, RP11-467J12.3, RP1-180M12.1, HNRNPA3P13, RP11-119H12.1, AC062016.1, OR2H4P, CDY3P, OR4C4P, PGAM1P1, USP9YP14, TUBB8P5, OR6Y1, CTC-436K13.4, RP11-323C15.1, RP11-46D6.4, UTS2, AC006026.1, RP11-294C11.10, RP11-144M17.1, RP11-74D3.2, AC008264.4, AC011515.2, OR10A5, RPL30P3,
RP11-504E21.1, RP11-747I9.1, MED15P5, RP11-113D19.9, OR5J2, OR7E145P, CDC42P5, CTC-523E23.10, OR1F12P, FAM90A23, IFNA21, RP11-126D17.1, RBMY2TP, KRTAP4-3, PRAMEF11, RPS7P6, RP11-578F21.2, RP3-378P9.2, KRTAP10-10, OR4A21P, OR7C1, COPS8P3, LYPLA2P3, RP11-347H15.1, RP11-561N12.8,
RP4-700A9.1, TRIM53CP, RP11-231I13.2, HMGB1P30, RPUSD4, IMMP1LP1, AC093166.2, RPS17P15, ENO1P3, OR8B12, RP11-592H6.3, RP11-119H12.4, GOT1L1, RP1-95L4.2, VSX2, RP11-386B1.1, MYF6, NACAP5, OR51F1, IGLON5, PGCKA1, UBE2D3P1, SERPINA13P, USP9YP13, RP11-986E7.2,
CTC-394G3.2, CTC-320C6.1, RP11-209D20.2, RP11-41L14.1, RP13-619I2.2, CTD-2516K3.3, RP13-313G19.2, OR8F1P, OR7E33P, PRELID3BP6, ZNF705CP, OR13C6P, TMEM167AP1, WHRN, ADIPOR1P1, RGPD3, RP11-14K2.1, RP11-698E18.1, RPL7P28, MGAT2P1, CTD-2015B23.2, PRAMEF2, RP11-349G13.3, OR7E106P, VDAC2P1,
RPL3P11, AC016908.1, SIGLEC20P, KATNBL1P1, RPS20P10, MRGPRX3, RP11-203F10.1, USP17L13, AC019129.1, RP11-502M1.1, NKAIN3, RP1-197J16.2, ACTG1P13, HSPD1P15, RP11-1072N2.2, PHB1P18, RP11-46I1.2, AC002366.3, HSFY3P, BEND3P2, RPL5P2, OR1E1, RP1-303A1.1, RP11-301G19.2, RPS20P21,
AC012314.19, RGPD4, RP11-458F8.1, AC069213.4, TP53AIP1, RP11-157L10.1, PIEZO1P2, RPL23AP38, RP11-572P18.2, ART2BP, CYP4F27P, RP11-114H24.2, OR2A13P, VCF1, MMD2, RP4-591B8.2, OR4F17, TBPL2, AC005786.3, THAP12P2, USP9YP2, SLC2A13P1, MARK2P6, CTD-2336O2.2, RPS5P3,
AC133141.1, PPY2P, RBMXP4, ABC12-47964100C23.1, HMGB4, MTCO3P38, RP11-383G6.4, RP11-38O14.5, OR2V1, GHC-1077H7.2, RP11-432F4.2, MTND2P13, BTF3P10, RP1-136J15.5, RP11-758H6.1, HDAC1P1, RP11-25J3.2, NOBOX, CTC-512J14.7, RPL7AP31, MRGPRX2, CLUHP11, RP1-253B10.2, TNFSF4, AL645728.1,
OFD1P8Y, VN1R38P, YTHDF1P1, FFAR1, RP11-126O22.10, ASTE1, SLC17A2, RGPD8, RP11-164N20.2, RPL23AP62, AKAP4, TRGJP1, KRTAP19-1, HDGFL1, RP11-748H22.2, CTB-179I1.1, GNG4, GPX5, ZSCAN20, JMJD6, RPL15P21, ZNF587P1, RP11-129B9.2, PSAT1P2, OTOP2,
RP11-339F13.2, BRD7P6, AC023271.1, TRBV19, OR5P1P, TUBB1P1, VENTXP7, SNX19P1, RP11-404G16.2, RP11-49G2.4, RP11-546B8.6, CTB-52I2.3, GDNF, OR5AC4P, GXYLT1P5, CDY18P, CH17-164J11.1, RP11-46D6.5, KLC3, CYP4F10P, OR7E102P, PDHA1P1, AC074338.4, AC093826.1, RP11-101E5.7
